Organism: Canis lupus familiaris
Source: Gene Ontology annotations
Aspect: biological process
Evidence codes: IEA electronic annotation

Genes annotated directly (2):
- AGR2 (anterior gradient 2, protein disulphide isomerase family member): involved in, IEA
- TMEM33 (transmembrane protein 33): involved in, IEA

GO term: positive regulation of PERK-mediated unfolded protein response
Any process that activates or increases the frequency, rate or extent of the PERK-mediated unfolded protein response.
Identifier: GO:1903899
Synonyms: positive regulation of endoplasmic reticulum unfolded protein response; PERK signaling; positive regulation of PERK branch of UPR; positive regulation of PKR-like ER kinase signal transduction; positive regulation of UPR signaling by PERK stress sensor; up regulation of endoplasmic reticulum unfolded protein response; PERK signaling; up regulation of PERK branch of UPR
Parent terms: is a positive regulation of endoplasmic reticulum unfolded protein response; is a regulation of PERK-mediated unfolded protein response
Regulates: positively regulates PERK-mediated unfolded protein response
